Organism: Homo sapiens
Source: DSigDB
Evidence: PubChem bioassay activity

Targets (12):
- MDM4 (MDM4 regulator of p53)
- TAAR1 (trace amine associated receptor 1)
- UBE2N (ubiquitin conjugating enzyme E2 N)
- STK33 (serine/threonine kinase 33)
- DRD1 (dopamine receptor D1): Potency 10.0 uM; Potency 11.2202 uM
- IDH1 (isocitrate dehydrogenase (NADP(+)) 1): Potency 10.3225 uM
- NPBWR1 (neuropeptides B and W receptor 1)
- MCHR1 (melanin concentrating hormone receptor 1)
- MDM2 (MDM2 proto-oncogene)
- APAF1 (apoptotic peptidase activating factor 1)
- SLC5A7 (solute carrier family 5 member 7)
- ATXN2 (ataxin 2): Potency 14.1254 uM; Potency 25.1189 uM

Compound: sertraline
